ceramide metabolic process (GO:0006672)
Saccharomyces cerevisiae, YeastEnrichr library GO Biological Process 2018

Set type: genes annotated to a Gene Ontology biological process

Genes (10):
- ORM2 (sphingolipid homeostasis protein ORM2)
- DGA1 (diacylglycerol O-acyltransferase)
- YDC1 (alkaline dihydroceramidase)
- YPC1 (phytoceramidase)
- ISC1 (inositol phosphosphingolipid phospholipase)
- LRO1 (phospholipid:diacylglycerol acyltransferase)
- ORM1 (sphingolipid homeostasis protein ORM1)
- LAG1 (sphingosine N-acyltransferase LAG1)
- LAC1 (sphingosine N-acyltransferase LAC1)
- LIP1 (sphingosine N-acyltransferase subunit LIP1)
